Astrocytes, Spinal cord
Mus musculus, singleCellBase

Papers: Positive autofeedback regulation of Ptf1a transcription generates the levels of PTF1A required to generate itch circuit neurons | Neonatal microglia-organized scar-free spinal cord repair
Tissue: Spinal cord

Markers, PMID 32241803 (1):
Aqp4

Markers, PMID 33029008 (2):
Sparcl1, Gfap
